Relations of Saccharomyces cerevisiae SAE2 in curated interaction databases, through Pathway Commons

SAE2 interacts with CCR4 (BioGRID) [PMID 29158339]; COA4 (IntAct) [PMID 16554755]; MRE11 (IntAct/BioGRID) [PMID 23443654, 25231868]; NAB2 (BioGRID) [PMID 19840948]; RAD50 (IntAct/BioGRID) [PMID 25231868]; RAD53 (BioGRID) [PMID 25762720]; SSA1 (IntAct/BioGRID) [PMID 16429126, 19536198]; SSA2 (IntAct) [PMID 16429126, 19536198]; TAF12 (IntAct/BioGRID) [PMID 21734642]; TAF9 (IntAct/BioGRID) [PMID 21734642]; UFD1 (BioGRID) [PMID 9236779].